Organism: Homo sapiens
Source: Harmonizome dataset HMDB Metabolites of Enzymes
Set type: metabolite
Association: protein-metabolite associations by manual literature curation
Measurement: association by literature curation

Genes (9):
- CHST12 (carbohydrate sulfotransferase 12)
- CHST13 (carbohydrate sulfotransferase 13)
- CHST15 (carbohydrate sulfotransferase 15)
- UGT1A1 (UDP glucuronosyltransferase family 1 member A1)
- UGT1A4 (UDP glucuronosyltransferase family 1 member A4)
- UGT1A6 (UDP glucuronosyltransferase family 1 member A6)
- UGT1A9 (UDP glucuronosyltransferase family 1 member A9)
- UGT2B4 (UDP glucuronosyltransferase family 2 member B4)
- UGT2B7 (UDP glucuronosyltransferase family 2 member B7)

Gene list: Chondroitin 4-sulfate
A chondroitin sulfate in which the site of sulfation is carbon 4 of the N-acetylgalactosamine (GalNAc) sugar. (Chemical Entities of Biological Interest Ontology, CHEBI_18250)
Link: http://www.hmdb.ca/metabolites/HMDB00652
